Fibroblast, Colorectum, Colorectal Cancer
Homo sapiens, CellMarker 2.0

Cell Ontology: CL:0000057
Papers: Integrating single-cell datasets with ambiguous batch information by incorporating molecular network features. Briefings in bioinformatics 2021 (PMID 34553223)
Tissue: Colorectum
Condition: Colorectal Cancer

Marker genes (1):
- DCN (decorin): experiment (PMID 34553223)
